Transcription factor: SIX6 (SIX homeobox 6)
Species: Homo sapiens
Database: ChEA3 tissue library, lung
Content: genes co-expressed with the factor in samples of this tissue

Co-expressed genes (300):
HMGN1P11, RP1-200G19.1, KRT18P45, PRAC2, DYNLL1P6, RP11-1H15.1, RP11-615I16.1, RP11-3K24.1, RPL30P5, RP11-271K11.5, RPS10P2, RP11-129H15.4, IGSF23, CIBAR1P1, TUBB4AP1, RP4-590F24.1, CTD-2108O9.4, KRT18P38, PSMC1P11, RP11-182I10.1, RP11-792A8.3, DAZAP2P1, RPL18AP7, KRT18P13, AC079807.1,
TRIM64B, RP11-188I24.1, CTD-2218G20.1, ADH5P4, RAC1P5, DCAF13P1, CYCSP55, AC027612.3, C19orf73, PHLDA2, KRT18P65, RP11-281O15.7, RFXANK, AC098614.1, SNRPCP13, GBP7, RP11-405A12.1, RPS4XP19, RP11-193F5.4, RP11-356I18.1, CCDC110, LYG2, RP11-26J3.4, SPAG11A, SNX29P1,
RPS2P28, COX7A2P2, CTD-2206G10.2, DEFB1, NPM1P31, CTA-242H14.1, SPMIP11, RP11-1134I14.2, TCEAL5, PHB1P10, RP11-344P13.3, RP5-1132H15.3, RPL5P12, GMCL2, RPL35P1, PPIAP15, RP11-532L16.1, ZNF860, MKX, RPS3P6, NDUFA9P1, FREM3, RPL7P36, RP11-605F14.2, LACTBL1,
EIF4A1P13, LAP3P2, KRTAP5-5, RP11-399N22.3, ST13P15, UBE2NP1, ACTP1, HMGA1P3, FSCN1P1, RP11-1100L3.4, CDIPTOSP, OR10P1, CLK2P1, NUDT8, OR1J4, MED20, CSTF2, HSPE1P8, RP11-318K12.3, RP11-463D19.2, H3C9P, AC009238.8, USP32P3, TM4SF19-DYNLT2B, MYOD1,
RP5-1166A24.1, RP11-3K16.1, BTF3P9, CCT6P2, ERMARD, GLRB, SH3BGR, CRABP1, RAB11AP1, POLD2P1, SMARCE1P5, ZNF16, GAPDHP32, ZDHHC22, SOD1P3, MMP1, RP11-329A14.1, TMEM205, RP11-638I8.1, PPP1R17, NPM1P18, DRC11, TMEM191B, SNTB1, RPL21P106,
TNNT3, SNCB, RPSAP1, SCGB2A1, KRT18P29, ATP2B2, RP11-592N21.1, TMSB4XP8, HAUS7, RP11-1319K7.1, RP11-195E2.2, KNOP1P5, NCAN, RPL7P8, RP13-88F20.1, RP11-490K7.4, OXCT2, CIAPIN1, VDAC1P2, FAM218A, OXCT2P1, TMSB4XP1, AL021546.6, SLC52A3, RBM45,
CCDC28B, RP11-204M4.2, GUCY1B2, SNCG, RP1-101G11.2, UNC50, OR7E103P, RP11-362M19.1, AC009947.2, CHMP1AP1, AC006335.10, RPP40P1, MTND6P1, FGFR3P1, CTD-2020P22.1, MYL5, RP11-598G2.1, RP11-654F3.1, AC068287.1, RP11-274E7.1, RP4-630C24.1, OR4A7P, DKKL1P1, KRTAP6-2, RP11-378N18.1,
RP11-2G1.3, OR5M10, CXorf51A, DBH, RP11-339D20.1, RP11-745K9.2, AP000362.1, NANOGP10, AC114755.3, OR52Z1, OR6T1, SURF6P1, RPL7AP61, ADIRF, CTC-360J11.5, CRYGD, CTD-2336O2.4, OR4U1P, OR4X2, UBE2DNL, ASS1P9, PIP5K1P2, AC006499.5, OR6M3P, RP11-512G4.1,
IGLVI-38, MINAR1, GS1-388B5.5, PPP1R2P5, LYPD6, RPS20P25, RP11-313I2.10, NDUFA5P6, COX6CP15, CR848007.5, RP5-884C9.3, RP11-31H15.2, FAM8A3P, MTND2P17, OR4A11P, RPL5P34, RP11-1149M3.2, ZNF736P6Y, PGAM4P2, RP11-1325J9.1, RP11-1137G4.4, FAM166AP2, RP11-205M3.1, GAPDHP53, RP11-471G13.2,
RP11-798K23.3, CTA-298G8.2, OR13G1, RP11-432M8.19, YBEY, NPIPA5, AC055733.1, CDY11P, RP11-401G5.1, SPACA1, RP4-552O12.1, OR5AS1, RP11-726G23.12, SIGLEC29P, RP11-378I6.2, OR9H1, GSTA11P, OR7A1P, LRRC34P1, POTEB2, RP1-159M24.1, ASS1P4, PCNAP3, WI2-2118C23.2, SLIRP-OT1,
FAM167B, AC009060.2, ABCF2P1, OR10H4, RP3-412A9.15, RP11-20O24.1, RP11-485B17.5, CTC-311G1.1, OR7E104P, RP11-1081L13.3, RP11-178H8.3, RP11-147B8.4, RP1-59B16.1, CTD-2619J13.1, AC023128.2, OR5J7P, AF146191.8, PPIAL4C, OR4Q2, PDCL3P1, RP11-536C10.13, RP11-341D18.6, MTND1P14, VN1R40P, LL22NC03-30E12.13,
RP4-743O11.1, RPL12P45, GUSBP10, AHCYP4, SDR42E1P4, FAM86HP, RP11-383G10.3, MED15P1, OR51F5P, FCN2, HNRNPA1P58, RPL7AP6, PRELID1P4, CUX1, USP17L16P, MARK2P15, OR2A15P, RP11-453N3.1, RP6-22P16.1, HMGA1P8, RP11-267C16.2, ZNF511-PRAP1, TUBB8P11, RPS15AP1, RPL7P50
